GO term: collecting duct development
Species: Xenopus tropicalis
Database: Gene Ontology annotations
Description: The process whose specific outcome is the progression of a collecting duct over time, from its formation to the mature structure. The collecting duct responds to vasopressin and aldosterone to regulate water, electrolyte and acid-base balance. It is the final common path through which urine flows before entering the ureter and then emptying into the bladder.
Identifier: GO:0072044
Parent terms: is a tube development; is a animal gross anatomical part developmental process; part of kidney development
Aspect: biological process
Evidence codes: ISS sequence or structural similarity

Genes annotated directly (1):
- tfap2b (transcription factor AP-2 beta): acts upstream of or within, ISS
